Organism: Homo sapiens
Source: Biocyc, Enrichment Map gene sets

Genes (6):
- PSTK (phosphoseryl-tRNA kinase)
- SARS1 (seryl-tRNA synthetase 1)
- SARS2 (seryl-tRNA synthetase 2, mitochondrial)
- SEPHS1 (selenophosphate synthetase 1)
- SEPHS2 (selenophosphate synthetase 2)
- SEPSECS (Sep (O-phosphoserine) tRNA:Sec (selenocysteine) tRNA synthase)

Pathway: L-selenocysteine biosynthesis
Identifier: PWY-6281
